# aha-1 (Aryl hydrocarbon receptor nuclear translocator homolog)

Organism: Caenorhabditis elegans
Source: GTRD 18.06
Method: at least one ChIP-seq meta-cluster of the factor in the promoter, -1000 to +100 bp from the transcription start site

Bound genes (1277):
21ur-10079, 21ur-10524, 21ur-10581, 21ur-10927, 21ur-11069, 21ur-11143, 21ur-11359, 21ur-12120, 21ur-12279, 21ur-13033, 21ur-1357, 21ur-13616, 21ur-13751, 21ur-138, 21ur-13802, 21ur-14023, 21ur-14129, 21ur-14207, 21ur-14312, 21ur-14318, 21ur-14338, 21ur-14704, 21ur-14724, 21ur-14806, 21ur-14944,
21ur-15024, 21ur-15028, 21ur-15099, 21ur-2239, 21ur-356, 21ur-3824, 21ur-3962, 21ur-3995, 21ur-5229, 21ur-6245, 21ur-6602, 21ur-6692, 21ur-6715, 21ur-6742, 21ur-7304, 21ur-7967, 21ur-8200, 21ur-8401, 21ur-8481, 21ur-8766, 21ur-8796, 21ur-8802, 21ur-8870, 21ur-936, 21ur-9650,
21ur-9930, abcf-2, abcf-3, acin-1, aco-2, acs-19, agt-2, AH9.7, ahcy-1, ahsa-1, ain-1, akap-17A, aldo-1, alg-5, algn-5, ani-1, anr-20, ant-1.1, apb-1, aps-1, arrd-19, arrd-21, asb-2, ash-2, asna-2,
atad-3, atf-6, atg-18, athp-1, atp-1, atp-2, atp-3, attf-2, attf-3, atx-2, B0334.12, B0348.10, B0350.73, B0350.t1, B0393.10, B0393.12, B0412.6, B0412.7, B0432.10, B0511.17, B0546.4, baf-1, bag-1, bath-42, bet-2,
bli-6, bmy-1, bop-1, brc-1, btf-1, C01G10.7, C02B8.6, C02F4.10, C03B1.16, C04A11.t1, C04G6.12, C05B10.19, C05C10.3, C05D2.16, C05D2.17, C06A1.9, C06A5.3, C06B3.6, C06B3.7, C07A12.19, C07H6.2, C07H6.9, C08B11.13, C08D8.3, C08D8.6,
C08F8.13, C09H10.11, C09H10.13, C10F3.15, C14A11.9, C14F11.14, C14F5.10, C14F5.11, C16A3.11, C16B8.t2, C16B8.t3, C16D9.10, C16D9.13, C17C3.22, C17H12.2, C18A11.13, C18B12.4, C18B12.9, C18C4.17, C18D11.3, C23G10.7, C24G6.10, C24G6.12, C24H11.13, C24H11.2,
C24H11.t1, C24H12.4, C26C6.12, C26C6.13, C26C6.14, C26D10.4, C27F2.9, C28G1.2, C28G1.9, C28G1.t1, C30C11.14, C30E1.9, C33A11.2, C33A12.3, C33A12.4, C33G3.12, C33G3.t2, C34B4.2, C34C12.2, C34C12.8, C34E10.10, C34G6.13, C36E6.2, C37A2.8, C37A2.t1,
C41C4.17, C46C2.2, C47D12.2, C47E8.11, C47E8.4, C47E8.t1, C49A9.10, C49F8.10, C49F8.8, C49F8.9, C50B6.3, C51E3.12, C51F7.3, C51F7.4, C52E4.8, C53B7.8, C53C7.t1, C53C7.t2, C53H9.2, C53H9.3, C54E4.10, C56C10.15, cap-2, cblc-1, cbp-1,
CC8.2, ccar-1, ccdc-12, cct-1, cct-8, ccz-1, cdc-48.1, cdc-6, cdk-5, cdk-7, cdo-1, cebp-1, ced-9, ceh-38, ceh-39, cel-1, cept-2, cert-1, cgh-1, chd-7, chk-1, chmp-7, citk-2, clec-53, clh-5,
cls-2, clsp-1, clu-1, cmtr-1, cnk-1, cnnm-2, coa-3, cogc-3, coh-1, col-38, cox-4, cox-5A, cox-5B, cox-6A, cox-6B, cox-6C, cpf-2, cpsf-1, cpz-2, crh-1, crt-1, csb-1, ctf-4, cts-1, cul-4,
cup-14, cyb-1, cyc-1, cyc-2.1, cye-1, cyn-1, cyn-10, cyn-3, czw-1, D2021.5, D2021.6, D2096.14, dad-1, dap-1, ddp-1, dhs-11, dhs-2, din-1, DL2.2, dlc-1, dld-1, dli-1, dlk-1, dnbp-1, dnc-1,
dnj-13, dnj-14, dnj-19, dnj-28, dnj-9, dnsn-1, dot-1.1, dpm-3, dpy-23, drap-1, drr-2, E01B7.2, E01G4.3, E02D9.1, ears-2, eat-16, ecps-1, edc-4, eef-1A.1, eef-1A.2, eef-1B.1, eef-1G, eef-2, eel-1, eelo-2,
efl-1, EGAP1.1, egg-5, egl-21, egl-3, egl-30, egl-9, ego-2, eif-2Bgamma, eif-3.B, eif-3.C, eif-3.E, ekl-1, ekl-4, elof-1, emb-1, enee-1, enol-1, enu-3.1, epc-1, epg-7, epg-9, epn-1, erh-1, exos-4.1,
F01D5.12, F01D5.14, F01G4.6, F02C12.3, F02E9.5, F07A11.10, F07A11.15, F07H5.5, F08G12.3, F08G2.13, F08G2.5, F09A5.11, F09E10.10, F09E10.14, F09E5.11, F09E5.18, F09E5.22, F09E5.3, F09G2.14, F09G2.2, F10C1.16, F10E9.11, F10E9.4, F10E9.5, F10E9.7,
F12F6.13, F12F6.14, F13C5.1, F13D12.11, F13G11.145, F15G9.8, F15G9.t1, F15G9.t2, F16A11.13, F16A11.7, F17C11.15, F17E5.2, F17H10.1, F18C5.13, F18C5.t1, F19C6.11, F19C6.2, F20D12.12, F20H11.4, F21D5.7, F22B5.11, F22B5.12, F22B5.4, F22E12.9, F25B4.4,
F25D1.11, F25H2.15, F26A3.4, F26E4.14, F26E4.16, F26F12.15, F26F12.3, F26F4.14, F26H11.4, F27C1.16, F27C1.17, F27C1.2, F28D1.13, F29B9.11, F29C4.12, F29C4.t1, F29G9.10, F30A10.9, F30H5.4, F31D4.2, F31F7.5, F31F7.6, F32A11.1, F32D8.13, F32E10.10,
F33C8.7, F33C8.9, F34H10.6, F34H10.8, F35A5.8, F35D11.4, F35F10.1, F36A2.7, F36A2.9, F36H1.13, F37F2.2, F37F2.4, F38E1.6, F38E11.10, F38E11.9, F38G1.t2, F39B2.14, F40B5.2, F40F11.3, F40F11.5, F40F4.7, F40F9.14, F40F9.15, F42A10.5, F42D1.13,
F42D1.5, F42D1.7, F44B9.11, F44E5.14, F44E5.4, F44E5.5, F44E7.17, F44E7.4, F44E7.9, F45D3.10, F46B6.15, F46E10.3, F47F6.13, F47F6.15, F48A11.4, F48F7.5, F52D10.12, F52D10.7, F53C11.5, F53C3.6, F53F10.7, F53F8.5, F53H4.4, F54C4.4, F54C9.12,
F54C9.14, F54C9.16, F54C9.17, F54D5.18, F54D5.22, F54D5.7, F54D5.9, F54D8.7, F54E7.10, F54E7.11, F54F2.13, F54H12.9, F55A11.10, F55A11.11, F55A11.13, F55H12.7, F56A12.8, F56A8.10, F56C9.10, F56F10.10, F56F3.10, F56F3.11, F56F3.t1, F56G4.6, F56H9.2,
F57A10.2, F57B10.17, F58A3.6, F58D5.5, F58G1.11, F58G1.12, F59A6.11, F59C6.15, F59C6.18, F59C6.19, farl-11, fbxa-90, fbxb-72, fbxb-85, fbxl-2, fdx-2, fib-1, fipr-17, fkb-1, fkb-2, fkb-6, fkh-7, frg-1, ftn-1, ftt-2,
fubl-3, fust-1, gasr-8, gbh-2, gex-3, gfi-3, gldi-8, glit-1, glo-4, gmeb-1, gmps-1, gob-1, gpap-1, gpi-1, grk-1, grld-1, gsr-1, gst-19, gsy-1, gtbp-1, gtsf-1, H14A12.3, H18N23.2, H37A05.6, H41C03.3,
haf-3, hat-1, hcp-6, hel-1, hex-3, his-24, his-3, his-37, his-4, his-61, his-62, his-67, his-68, hlh-11, hmgs-1, hpo-9, hpr-17, hrpa-1, hrpf-2, hrpk-1, hrpu-1, hrpu-2, hsp-1, hsp-110, hsp-16.2,
hsp-16.41, hsp-3, hsp-60, hsp-90, hsr-9, hst-2, htz-1, hxk-3, hyls-1, icd-1, icd-2, ifbp-1, ifet-1, iff-2, ift-43, ify-1, ikke-1, ile-2, ilkp-1, ima-2, imb-1, imb-3, immt-1, impt-1, ins-39,
ints-4, ints-9, ipgm-1, ipla-6, jhdm-1, jmjd-1.2, jmjd-4, jtr-1, jun-1, K01A12.9, K01A12.t2, K01A12.t4, K01A12.t5, K01G5.10, K02A6.3, K02F2.11, K04G7.1, K05F1.6, K07D4.2, K08B12.6, K08B12.7, K08B12.8, K08E7.11, K08E7.12, K08E7.t1,
K08F11.6, K08F11.7, K08F4.14, K08F4.3, K09C8.11, K09C8.t1, K10B3.5, K10C3.10, K10D2.5, K10H10.11, K10H10.14, K11D2.4, K11E4.7, K11E4.9, K11E4.t6, K11G12.6, K11H12.12, K11H12.13, K11H12.8, K12H4.5, kbp-4, kel-3, kin-29, klc-1, knl-3,
larp-1, ldh-1, let-630, let-70, lgg-1, lgg-2, lig-4, lin-13, lin-28, lin-36, lin-38, lin-53, lin-54, lin-66, lin-7, lin-9, linc-103, linc-105, linc-167, linc-44, linc-78, linc-84, linc-91, linc-92, LLC1.120,
lmd-2, lpd-9, lsm-5, lsm-7, M01E5.t1, M02E1.1, M02F4.t1, M02F4.t2, M03C11.3, M04B2.11, M04B2.12, M163.19, M7.15, maa-1, madf-10, madf-8, madf-9, mai-1, malt-1, mans-1, mans-3, mce-1, mcrs-1, mdf-2, mdh-1,
mdh-2, mdl-1, mdt-1.2, mdt-19, mdt-22, mdt-26, mdt-6, mdt-9, meic-1, mep-1, metl-1, mev-1, mex-1, mfsd-13.1, mics-1, mif-4, mig-38, mig-5, mir-1831, mir-229, mir-241, mir-249, mir-354, mir-4929, mir-52,
mir-53, mir-54, mir-55, mir-5549, mir-5595, mir-56, mir-64, mir-65, mir-8186.2, mir-8209, misc-1, miz-1, mmcm-1, mnk-1, mog-4, mpdu-1, mppb-1, mpz-3, mrck-1, mrg-1, mrpl-12, mrpl-15, mrpl-28, mrpl-37, mrpl-40,
mrpl-45, mrpl-49, mrps-17, mrps-21, mrps-7, mstr-1, mtcu-2, mtm-3, mut-15, mxl-3, myrf-1, myrf-2, nap-1, nas-10, nasp-2, nath-10, ndab-2, ndk-1, ndrr-2, ndua-8, ndub-7, ndub-8, nduc-2, nduf-11, nduf-2.2,
nduv-3, nep-26, nfx-1, nfya-1, ngat-1, nhl-2, nhr-135, nhr-154, nhr-40, nhr-47, nhr-57, nhr-68, nifk-1, nipi-3, nlp-76, nmat-2, nol-58, nosr-1, npp-14, npp-3, npp-8, nra-2, nrde-2, nspc-17, ntl-11,
ntl-2.1, nuo-1, nurf-1, oac-54, orc-1, orc-5, otub-2, pabp-2, pafo-1, par-2, pash-1, pbrm-1, pcaf-1, pcca-1, pccb-1, pck-1, pck-2, pcn-1, pde-12, pdhk-2, pdi-2, pdi-3, pdi-6, pdtf-1, perm-3,
pfd-1, pfd-6, phdh-1, pig-1, pinn-1, pir-2, pkc-3, pkhm-2, plrg-1, pmp-2, pms-2, polh-1, popl-1, ppm-1.A, ppm-2, pqbp-1.2, pqn-21, pqn-39, pqn-51, pqn-59, pqn-72, praf-3, pro-1, prp-19, prp-40,
prp-8, prpf-4, psf-1, ptrn-1, puf-9, pus-1, pyc-1, R03E9.7, R03G8.4, R04E5.9, R06C1.4, R07E4.3, R07E4.5, R08E3.6, R08E5.1, R106.8, R107.5, R10E11.10, R10E4.1, R11.t1, R11.t2, R11.t3, R12C12.13, R12C12.6, R12C12.8,
R12E2.18, R151.1, R151.11, R151.12, R151.14, R160.11, R166.10, R53.11, R53.4, R53.9, rab-14, rab-18, rab-5, rab-7, ran-5, rbc-2, rbg-3, rbm-3.1, rbm-3.2, rbm-39, rbm-7, rbr-2, rde-2, rfc-4, rheb-1,
rhy-1, rib-2, rips-1, rme-4, rom-4, romo-1, rpa-2, rpb-11, rpl-10a, rpl-11.2, rpl-12, rpl-13, rpl-14, rpl-15, rpl-18, rpl-18A, rpl-22, rpl-28, rpl-29, rpl-3, rpl-31, rpl-35, rpl-35A, rpl-36, rpl-36A,
rpl-37A, rpl-38, rpl-41.2, rpl-5, rpl-6, rpl-7A, rpn-11, rpn-2, rpn-3, rpr-1, rps-11, rps-12, rps-13, rps-14, rps-15, rps-15A, rps-17, rps-18, rps-19, rps-20, rps-21, rps-23, rps-24, rps-26, rps-28,
rps-29, rps-3A, rps-4, rpsa-1, rpt-2, rpt-6, rsa-2, rsl-24D1, rsp-6, rsr-1, ruvb-2, sac-2, sap-140, sar-1, sas-4, sax-1, scc-2, sco-1, scpr-1, sdha-1, sdhd-1, sec-15, sec-24.1, sec-3, sec-61.A,
sec-61.B, sec-61.G, sel-10, serp-1.1, set-16, set-21, set-26, set-4, sftb-1, simr-1, ska-3, skn-1, slrp-1, sls-2.1, sls-2.2, sls-2.4, sls-2.7, sls-2.8, sls-2.9, sluh-7, smgl-2, smr-1, smrd-1, sms-2, sms-3,
smu-1, smy-2, snr-1, snr-4, snr-6, snrp-3, snrp-40.1, snt-2, snu-66, snx-13, sop-2, spc-1, spcs-2, spcs-3, spk-1, sqd-1, sqrd-1, sre-23, srh-16, srh-17, srh-2, srh-269, sri-5, srpa-68, srpr-1.1,
sti-1, sucl-1, sup-39, sup-6, sup-7, supr-1, swsn-3, swsn-6, swsn-7, syf-2, sym-4, T02E1.9, T03E6.13, T03E6.t1, T03F7.14, T03F7.8, T04A8.8, T04C10.7, T04C10.8, T06D8.11, T06D8.17, T07E3.4, T07F10.3, T10B5.3, T13C5.6,
T18D3.1, T18D3.9, T19B4.8, T19B4.9, T19C3.11, T20D4.13, T23F11.10, T23G11.11, T23G11.12, T24B8.12, T24B8.22, T24B8.7, T24H10.1, T24H10.11, T26A8.6, T26C11.10, T26G10.1, T27A8.8, T27E9.2, T28B11.1, T28B11.12, T28B11.13, T28B11.14, T28B11.17, T28B11.18,
T28B11.22, T28B11.7, T28B8.1, T28F4.1, taap-1, taf-4, tag-280, tag-281, tag-340, tag-342, tag-65, tasp-1, tatn-1, tba-2, tbb-1, tbc-14, tent-5, thoc-5, thoc-7, tim-1, timm-17B.1, tin-9.2, tmed-10, tmem-107, tomm-20,
top-2, tos-1, trap-1, trap-2, trap-3, tre-1, trr-1, tsr-2, ttc-7, tts-1, tub-2, twk-5, txdc-9, uba-5, ubc-12, ubc-7, ubq-2, ubql-1, ubxn-2, ubxn-3, ucr-2.1, ucr-2.2, uggt-1, umps-1, unc-108,
unc-119, unc-16, uncp-18, upp-1, usp-39, usp-4, usp-48, uvs-1, VF15C11L.1, vha-12, vha-13, vha-8, vig-1, vpr-1, vps-25, vps-32.1, vps-36, vps-4, vps-60, vps-72, W01G7.4, W02H3.t1, W02H5.11, W02H5.17, W02H5.2,
W03C9.5, W03F8.4, W04D2.14, W04D2.7, W05B2.8, W06B11.7, W06B11.9, W06D4.3, W06H8.12, W06H8.14, W06H8.16, W06H8.17, W06H8.5, W06H8.6, W08E12.7, W09D6.t1, W09D6.t2, wapl-1, WBGene00016041, WBGene00195249, wbp-4, wdr-23, wdr-46, wip-1, wshc-2,
wve-1, wwp-1, xbp-1, xpo-1, Y104H12A.t1, Y105C5A.1268, Y105C5A.1272, Y111B2A.12, Y111B2A.34, Y119C1A.1, Y119D3B.12, Y15E3A.13, Y15E3A.8, Y17G9B.5, Y18D10A.3, Y18D10A.4, Y22D7AL.10, Y23H5B.10, Y23H5B.7, Y24D9A.10, Y24D9A.6, Y24D9A.9, Y25C1A.8, Y34D9A.8, Y37A1B.333,
Y37A1B.335, Y37A1B.336, Y37A1B.337, Y37B11A.3, Y37E11AM.2, Y37E3.20, Y37E3.29, Y38A10A.10, Y38A10A.8, Y38F2AR.14, Y38F2AR.16, Y39A1A.21, Y39A1A.22, Y39B6A.43, Y39B6A.t9, Y39E4B.6, Y39G8B.2, Y41D4B.4, Y41E3.459, Y43B11AR.7, Y43F8B.2, Y43F8C.22, Y44A6C.1, Y44A6C.3, Y44A6C.4,
Y46E12BL.2, Y48A6B.3, Y48B6A.21, Y49E10.16, Y51H4A.939, Y52B11A.3, Y53F4B.47, Y53G8AM.8, Y54G11A.17, Y54G11A.2, Y55F3AR.2, Y55F3BR.15, Y55F3BR.19, Y57E12AL.1, Y57E12AL.6, Y57G11C.3, Y59A8B.24, Y62E10A.13, Y62E10A.20, Y62F5A.12, Y65A5A.t2, Y65A5A.t3, Y65B4BR.10, Y67A10A.14, Y69A2AR.18,
Y69A2AR.39, Y69A2AR.41, Y69A2AR.t2, Y71F9AL.19, Y71F9AL.21, Y71F9AL.9, Y71F9AM.7, Y71G12B.37, Y71G12B.44, Y71H10A.3, Y71H10A.4, Y71H2AM.20, Y73B6BL.29, Y74C9A.6, Y75B12B.11, Y75B12B.12, Y75B8A.23, Y77E11A.7, Y82E9BR.27, Y82E9BR.3, Y87G2A.1, Y87G2A.18, Y94H6A.3, yju-2, ZC506.1,
zfp-1, zfp-3, zfyv-19, zip-2, zip-4, ZK1290.22, ZK1290.5, ZK20.8, ZK20.9, ZK265.10, ZK470.4, ZK484.10, ZK484.11, ZK484.6, ZK484.9, ZK546.19, ZK563.8, ZK563.t1, ZK593.13, ZK593.14, ZK742.8, ZK829.13, ZK994.7, ZK994.t2, ztf-7,
zwl-1, zyg-11
